Organism: Homo sapiens
Source: ChEA3, GTEx co-expression library
Content: the 300 genes whose expression follows the factor's most closely across GTEx samples

Co-expressed genes (300):
DDB1, AKR1B1, AMHR2, SERPINA5, FDXR, MGARP, AS3MT, PLBD2, LINC01807, MAP3K15, MCF2, CYP17A1, CYB561A3, LINC00887, WHRN, KLHL4, SOAT1, RMDN2, BABAM2, EPHX1, ABCB1, STAR, DNAI3, CYP11A1, RDX,
SLC16A9, MYO7A, PYY2, CYB5B, KCNK3, ZNF280A, ZNF275, SREBF1, MAP3K5, ADGRV1, CYP21A2, GSTA4, RBBP7, IFI27L1, SLC40A1, TRIM24, GALM, C1QTNF1-AS1, LONP1, RARRES2, NCBP2L, DHCR24, ALAS1, LMBR1, CTNNAL1,
GSTA3, GASK1B, GNS, C2CD2, KCNN2, AQP11, TM7SF2, HSD3B2, SMARCA1, KCNJ5, GSTA1, AP2A1, CREBL2, INHA, ZBED10P, SLC47A1, CLRN1, CTSA, AOX1, AADAC, RGN, IDH1, JADE3, MIR202HG, CCDC74A,
SLC8B1, CYP11B1, WNK3, LINC02691, LINC01502, TBC1D8B, ALAD, SCML2, NUP62CL, ABCF3, TMEM209, ZSWIM5, FBXO21, ZNF711, NR5A1, ATF7IP2, ASB4, SCARB1, TBX3, LINC01778, UROD, KCNQ1, FDX1, COMMD4, NBPF1,
SIMC1, LINC00174, PEX3, DLK1, TMEM138, BBX, PAPSS2, TRAPPC2L, MCOLN3, KIAA1958, PPIAP46, CIB4, ELP1, LRRN3, PAQR7, PPM1E, ZMYM3, HLTF, CDKL4, TRUB1, GNPTG, FBXO9, TMEM150C, TTC8, REEP6,
CELA1, GLUD2, MED25, SNTB1, REXO1, CKAP5, MRPL49, IREB2, HDHD3, TOMM34, ANKRD42, ZNF541, SLC2A8, ATR, SHOC1, MORC4, AKAP7, LINC00654, ABCC3, MRAP, PEBP1, HMGN5, TEX264, ACP1, ISYNA1,
PRAME, TKFC, ING2, SEMA6A, PTOV1-AS1, TTC7A, TRPC5OS, FAM222A-AS1, TAF7L, SLC23A2, DEFB123, DMRT1, PCCB, ZNHIT2, C8orf33, DDX24, MAGEB1, KIAA1210, INTS9, RAD21-AS1, KIF17, UNC119B, APOE, FATE1, SPATA20,
SCAP, SEPTIN14, PPIF, MAGEB4, SULT2A1, CST9L, CDK20, WDR20, SMARCA5, MERTK, EXTL3-AS1, TMEM217, PRDX3, GDPD4, DEFB119, LRRC61, TXN2, CFAP99, SLC35F5, GSTA5, MTFR1L, CYP17A1-AS1, MAGEB3, PIGV, TBC1D4,
FADS2, MTRNR2L5, CLPTM1, PRND, RTL9, CMTR1, BSDC1, PIERCE1, LINC00683, EPPIN, SCAND3, BAHD1, CCN3, PTPRVP, PDGFD, KCTD3, FOXR2, MRPL33, NFS1, RHBDD3, WFDC6, MINAR1, CENPS, PASD1, LACTB2,
PLEKHA5, NAALAD2, MC2R, MAGEA4, DNAJC5G, UNG, DCAF4L2, CILK1, POMT2, MAGEC2, TDRD12, RANBP17, HS2ST1, XRCC6, GGA1, STAMBPL1, NEIL2, PRR23A, OOSP2, ANHX, CREM, DCAF10, ZIM2, MAGEC1, GSTM3,
DAZL, COX7A2L, MAGEB2, NXF3, ZNF415, DCAF4L1, LUZP4, DMRTC2, SSX3, CCDC90B, MLEC, TSPYL6, RNF17, IFITM10, SRRM2-AS1, RBMXL3, VEPH1, ASZ1, ACTL8, TOPAZ1, ALKAL2, DCAF12L1, LINC00940, SMC1B, SYCP3,
TPD52L1, BORCS7, CTCFL, TFDP3, ABCA1, GLB1L, SLC38A7, LINC02363, NXPH1, MEIOB, MAGEA3, PRR19, FMR1NB, CCDC172, IHO1, KDM1A, TEX101, CCNB3, KEL, PORCN, TDRG1, MEIOSIN, MAJIN, SYCP1, ESX1

Transcription factor: NR0B1 (nuclear receptor subfamily 0 group B member 1)
